Disease: Malignant tumor of exocrine pancreas
Species: Homo sapiens
Database: DisGeNET, all sources
UMLS: C0346648
Class: Neoplastic Process

Score below 0.1, mostly text-mined (9):
KRAS, ABO, BRCA2, CCK, CFTR, DDT, GAST, PC, PANK1
